Gene list: 7H-Pyrrolo[3,2-f]quinazoline-1,3-diamine TTD 00001311
Species: Homo sapiens
Database: Enrichr library DSigDB
Set type: genes related to a drug: targets, kinase assay hits, perturbation signatures and literature links
Resource: http://tanlab.ucdenver.edu/DSigDB/DSigDBv1.0/

Genes (13):
DHFR, DRD2, HTR5A, IDH1, JAK2, KLK7, MDM2, MDM4, PDF, RAD52, RAD54L, TDP1, TNFRSF10B
